# primary pulmonary hypertension 6

Organism: Homo sapiens
Source: Rat Genome Database disease ontology annotations
Evidence codes: IAGP association of genotype and phenotype

This disease is characterized by markedly elevated pulmonary arterial hypertension, associated with reduced oxygen saturation and diffuse ground-glass opacities on chest x-ray. Lung biopsy shows thickening of the alveolar septae and abnormally proliferating capillaries.

Genes annotated directly (1):
- CAPNS1 (calpain small subunit 1): IAGP from ClinVar; IAGP from OMIM; IAGP from ClinVar PMID:25741868

Identifier: DOID:9005571
Synonyms: PPH6; pulmonary hypertension, primary, 6
Parent terms: is a primary pulmonary hypertension
